# S81 serine isopeptidases (S81P)

Organism: Drosophila melanogaster
Source: FlyBase gene groups

Members (2):
- CG14823 (uncharacterized protein)
- CG6435 (uncharacterized protein)

Identifier: FBgg0001438
Parent terms: subgroup of Serine peptidases (SPEPT); subgroup of Peptidase family s81 (S81)
